microRNA set: GO0042771 dna damage response signal transduction by p53 class mediator resulting in induction of apoptosis
Species: Homo sapiens
Database: miEAA, miRWalk GO mature

microRNAs (100):
- hsa-let-7b-5p
- hsa-let-7c-5p
- hsa-let-7e-5p
- hsa-miR-1-3p
- hsa-miR-101-3p
- hsa-miR-103a-3p
- hsa-miR-10b-5p
- hsa-miR-122-5p
- hsa-miR-1226-3p
- hsa-miR-124-3p
- hsa-miR-1245a
- hsa-miR-125a-5p
- hsa-miR-125b-5p
- hsa-miR-1260b
- hsa-miR-128-3p
- hsa-miR-1285-3p
- hsa-miR-1301-3p
- hsa-miR-130b-5p
- hsa-miR-132-3p
- hsa-miR-138-5p
- hsa-miR-140-5p
- hsa-miR-146a-5p
- hsa-miR-149-5p
- hsa-miR-150-5p
- hsa-miR-155-5p
- hsa-miR-15a-5p
- hsa-miR-16-5p
- hsa-miR-181a-5p
- hsa-miR-181b-5p
- hsa-miR-181c-5p
- hsa-miR-181d-5p
- hsa-miR-182-5p
- hsa-miR-183-5p
- hsa-miR-186-5p
- hsa-miR-18a-3p
- hsa-miR-192-5p
- hsa-miR-193a-5p
- hsa-miR-193b-3p
- hsa-miR-193b-5p
- hsa-miR-194-5p
- hsa-miR-196a-5p
- hsa-miR-197-3p
- hsa-miR-199a-5p
- hsa-miR-19b-3p
- hsa-miR-200b-3p
- hsa-miR-200c-3p
- hsa-miR-203a-3p
- hsa-miR-205-5p
- hsa-miR-21-5p
- hsa-miR-214-3p
- hsa-miR-215-5p
- hsa-miR-216a-5p
- hsa-miR-217-5p
- hsa-miR-221-3p
- hsa-miR-222-3p
- hsa-miR-23b-3p
- hsa-miR-25-3p
- hsa-miR-26b-5p
- hsa-miR-27a-3p
- hsa-miR-296-3p
- hsa-miR-296-5p
- hsa-miR-302b-3p
- hsa-miR-30a-3p
- hsa-miR-30a-5p
- hsa-miR-30c-5p
- hsa-miR-30d-5p
- hsa-miR-31-3p
- hsa-miR-324-3p
- hsa-miR-324-5p
- hsa-miR-331-3p
- hsa-miR-335-5p
- hsa-miR-34a-5p
- hsa-miR-374a-5p
- hsa-miR-378a-3p
- hsa-miR-378a-5p
- hsa-miR-380-5p
- hsa-miR-423-3p
- hsa-miR-423-5p
- hsa-miR-429
- hsa-miR-449a
- hsa-miR-449b-5p
- hsa-miR-454-3p
- hsa-miR-483-3p
- hsa-miR-484
- hsa-miR-485-5p
- hsa-miR-504-5p
- hsa-miR-590-3p
- hsa-miR-605-5p
- hsa-miR-608
- hsa-miR-612
- hsa-miR-615-3p
- hsa-miR-744-5p
- hsa-miR-760
- hsa-miR-769-3p
- hsa-miR-877-3p
- hsa-miR-9-5p
- hsa-miR-92a-3p
- hsa-miR-92b-3p
- hsa-miR-93-5p
- hsa-miR-98-5p
